Gene set: Mucosal Ulcer
Species: Homo sapiens
Database: Harmonizome dataset DisGeNET Gene-Disease Associations
Link: https://www.disgenet.org/browser/0/1/0/C0236053
Set type: disease
Association: gene-disease associations curated from genetic association studies
Measurement: genetic association by data aggregation from genome-wide association and other genetic association studies

Genes (13):
GFAP LGR5 SORD SARDH TFF1 TNF SDS IL16 SOD2 PSEN2 MPO EGF SDHB
